Organism: Mus musculus
Source: RegNetwork

Targets (238):
4631405J19Rik, A630023P12Rik, Acin1, Acy1, Adamts4, Adcyap1, Adgrf1, Ak2, Akt3, Ankrd48, Aopep, Ap4m1, Araf, Arhgef12, Arpc3, Ascl3, Asprv1, Atp12a, Atp8a2, Atxn7, B3glct, BC065397, Bcl11a, Best1, C1ql3,
C77370, Camta1, Ccdc167, Ccdc30, Cdk5r1, Cdx1, Cep70, Chic2, Chsy1, Chtf8, Cks1b, Cntn4, Cntnap4, Copa, Creb1, Ctcf, Cux1, Cygb, D5Ertd579e, Dcun1d1, Dcx, Def6, Dicer1, Dkk1, Dll1,
Dmac1, Dnajc14, Dock4, Edem1, Eif2s2, Eif3a, Eif4ebp3, Emcn, Fabp5, Fam174a, Fam229b, Fam241a, Fate1, Fcrl1, Ffar3, Fgfr1op2, Fkbp8, Fmn1, Gabra5, Gadd45a, Galk2, Gm527, Gphb5, Gpr180, Gria3,
Gsk3b, Gtsf1, Havcr2, Hbs1l, Hdac6, Hmcn1, Hmga2, Hoxd3, Hoxd3os1, Hpn, Hsd17b4, Hsd3b4, Hspa12a, Hyal2, Igbp1, Il22ra2, Il36a, Insig1, Isl1, Itpr1, Jmjd6, Kat6a, Kcna5, Kcnc2, Kcnd3,
Kcnh2, Kcns2, Kdm5c, Kirrel1, Klhl41, Klk4, Krt33a, Lamp3, Lhx4, Lig3, Liph, Lrrtm4, Lsmem1, Lta, Luc7l3, Lurap1l, Map2k3, Map6, Mbtd1, Mgat4b, Mier3, Mkrn1, Mospd2, Mreg, Mrps16,
Msl1, Myh7, Mylk, Mypn, Ncoa3, Ndel1, Ndufa9, Ndufb4, Nol4, Npepps, Npm1, Ntrk3, Nudc, Olig3, Ophn1, Pan3, Parg, Pcdh17, Pcnx2, Pdilt, Peg10, Pianp, Plagl2, Plat, Plce1,
Pld5, Plekha1, Plp1, Plpp2, Pnpla6, Poc1a, Ppm1b, Ppp1r10, Ppp6r3, Pramel3a, Prkab2, Prkca, Prpf40b, Prr9, Psmd3, Ptpn2, Ptrh1, Rab3c, Ramp3, Rapgef6, Rbfox2, Rlim, Rnf145, Rnf186, Rnf24,
Rprd1b, Rps16, Runx1, Rybp, Samsn1, Scamp3, Scgb1b2, Sema3a, Setd3, Sgip1, Shh, Sigmar1, Slc17a7, Slc25a11, Slc36a1, Smg1, Sorbs2, Sp1, Sp140, Sp9, Sphkap, Spty2d1, Srgap2, Ssu2, Stk16,
Stx17, Sulf2, Sys1, Tada2a, Tbk1, Tcea1, Tcp11x2, Terf1, Tfcp2l1, Thsd4, Tle4, Tmc2, Tmem106b, Tmem115, Tmem213, Tmem35a, Tmem41a, Tmub2, Trim15, Trim3, Tsc22d2, Tsen15, Ttc39c, Tut4, Ube2b,
Usp14, Vamp4, Vsig8, Washc5, Wdr83, Wfdc13, Xdh, Ythdc1, Ythdf3, Zcchc14, Zdhhc16, Zfand1, Znfx1

Regulator: mmu-miR-362-5p
